Set: uterus (part 1 of 2)
Species: Homo sapiens
Database: Harmonizome dataset TISSUES Text-mining Tissue Protein Expression Evidence Scores
Description: An organ of the female mammal for containing and usually for nourishing the young during development previous to birth. (BRENDA Tissue and Enzyme Source Ontology, BTO_0001424)
Set type: tissue
Association: protein-tissue associations from automated text-mining of biomedical literature
Measurement: association by text-mining

Genes (4893):
ESR1, PGR, TP53, OXTR, PAEP, PGF, GNRH1, ESR2, IGFBP1, PTEN, PCNA, KRT14, CDKN2A, MLH1, HOXA10, MSH2, CASP3, PTGS2, EGFR, BAX, GJA1, KRT5, SCGB1A1, PRL, MMP2,
IGF1, FN1, RB1, MMP9, IVL, AR, CDH1, NCAM1, ALPP, IL1B, ALPG, ALPL, TNF, AKT1, JUN, KRT7, ERBB2, MSH6, TGFB1, HRAS, HNRNPC, PTCH1, HLA-G, CD3E, UNK,
FOS, CCND1, HNRNPDL, HSD17B1P1, KNG1, CSH1, CD4, CSH2, PARP1, INS, CCNB1, AKR1C3, SHBG, ACP3, CD44, TIMP1, CASP8, KRAS, HSPA4, NR3C1, PMS2, PTGES, RNASEH2A, TF, CDK1,
DNAH8, AMACR, ANXA5, VEGFA, KRT10, CXCL8, KRT8, MKI67, FLG, IL6, OR2AG1, BCL2, PLG, MMP1, S100G, IL1A, NRAS, ABCB1, IFI30, TERT, TIMP2, ALB, KRT20, CD79A, CDKN1A,
GJB2, PLK1, CDK2, MUC1, JAZF1, HOXA11, CALM1, CALM3, CALM2, FASLG, CASP9, IFNA1, MTOR, SRSF1, MMP3, BIRC5, SP1, TOP1, FLT1, PTGER4, OTP, KRT4, HBEGF, LGALS1, IGFBP3,
ACTG1, TSPO, PRKDC, HSP90AA1, BCL2L1, LTF, CD34, FOLR1, PIK3CA, HIF1A, ARID1A, PTGS1, FOLR2, CTSD, TFRC, H3-3B, H3-3A, KRT13, ACTB, H3-7, TNFSF10, TGFB2, SERPINH1, MMP7, MCM7,
CTNNB1, GSTA2, GSTA1, GAPDH, SRY, GSTA4, GSTA3, GP5, AURKB, GTF3C1, PLAU, IGF2, SLC2A1, AFP, KRT16, SRC, MIB1, PLA2G1B, HLA-C, YY1, CA9, SRSF2, GLB1, SLPI, KRT15,
KRT18, CALD1, HSD17B2, BRCA1, FGF2, HDAC9, TYMP, KRT1, C3, CCL2, CDC42, BDP1, FTH1, TRO, CSN1S1, MDM2, PTGFR, NFKBIA, NOTCH1, CD68, STAT3, SOD2, HSD3B1, AMHR2, CD55,
FTL, CALCA, RAC1, MMP26, STAT1, ICAM1, MGAM, PTBP1, KLK3, HPGD, DNTT, RAC3, EIF4G1, TXN, AHR, LORICRIN, TIMP3, NUCLEOLIN, CDK4, LEP, COIL, WNT7A, FGFR2, TGFB3, WT1,
FH, GTF2B, CRH, HBA2, SULT1E1, HBA1, NFIC, POMC, PRLR, RXFP1, FHIT, IGFBP2, KRT17, GET4, HMGA2, ENO2, IL11, FST, HNRNPA1, ATM, H2AX, HLA-A, SERPINA6, NFIX, RNASEL,
ISG15, MSH3, AMH, PRF1, TROAP, ABCG2, H2AC20, HDAC1, CYP1B1, H2AC18, H2AC19, UBE3A, ISG20, BSG, BUB1B, MYC, SUZ12, STK11, SMO, CENPC, SERPINB1, GJC1, XPO1, ITGA6, MUC5B,
CHEK1, H4C13, FGF7, H4C16, EDN1, PAPPA, COL7A1, EBAG9, KCP, HSD17B6, EIF4E, HSD17B1, CCR5, PABPC1, IDO1, KLF9, MGMT, AKR1C1, CYP1A1, XIAP, SDC1, H4C3, H4C2, H4C1, H4C6,
H4C5, H4C4, H4C12, H4C11, H4C9, H4C8, LGALS4, H4C15, H4C14, DECR1, TLR4, DHFR, PTGER2, NOS3, AREG, TGFBR2, F2, IGF1R, NUP153, DNMT1, MCM3, INHA, F2R, IRF1, SLCO2A1,
CTSB, SPP1, ODC1, TAT, NUMA1, XPA, CRABP2, SHH, ARF6, G6PD, CAT, CSF1, F8, ITGA2, CDKN1B, SERPINE1, CENPE, MMP10, NFIA, KDR, TNFRSF1A, CYP19A1, GPER1, CDC25C, CHRFAM7A,
SMUG1, ADM, CSF2, HLA-B, IL2, PRIM1, CFTR, HSF1, NPM1, MCM2, EPM2A, ADCY2, ANXA2, NFIB, RELA, ERVW-1, F3, HSPA8, FGF1, GNRH2, SP6, DNMT3B, DDB1, MET, SFRP4,
CDC25B, RASSF1, VCL, GSTP1, CREB1, REN, NKX2-1, ARSH, EIF2S1, LNPEP, TAC1, CDK9, TNC, PTHLH, FBLL1, DSP, MED12, H2BC9, CARD17P, BUB1, H2BC5, RNASE1, EIF4B, SNRNP70, UNG,
HPR, WFDC2, BCKDHB, UBTF, UCN, TGOLN2, PROK1, HSPD1, H2BC26, KRT19, H2BC18, TBP, MIF, CDC20, PRKN, ITGB1, BRCA2, SGO1, H2BC1, LIG3, LEFTY2, GLI1, LIG1, TLR2, EZR,
LIFR, VWF, THBS1, TYMS, STS, REL, BYSL, MMP11, MCM4, NCOA1, KLRD1, IL10, CD9, MMP14, TCF3, H2BC7, H2BC4, TP63, TOP3A, XRCC6, BECN1, ERBB4, SEBOX, ETS1, LGALS3,
MAPK8, MAPK3, EMD, NF1, GOLGA4, MX1, MYLK, ITGB4, DNASE1, ESRRA, CAV1, MMUT, PMS1, KITLG, DDB2, SRF, PTGES2, CSNK2A1, ERBB3, CENPB, RPP38, CEACAM1, EDNRA, CDX2, DBT,
FKBP4, DDX19B, TLR3, RPA1, DKK1, HNF4A, DES, NMU, LEPR, CXCL12, MUC4, IGFBP5, DCN, SYP, EEA1, HNF1A, NR5A1, KDM6A, TNS1, CRHR1, CHGA, HLA-E, VEGFC, COL17A1, PDPN,
GNRHR, SDF4, CLDN4, PAX8, EGR1, ITGB3, MCAM, PVR, YWHAE, CD46, DICER1, AQP3, PRDX5, VDR, IRF2, LIG4, KRT3, WEE1, CTSS, PLAT, FOXO1, MAPK14, IL1R2, LAP3, TAGLN,
PTPRC, BGLAP, AVP, LYZ, REEP5, RNPS1, PSG9, XPC, RARS1, PTGDS, NR2F2, CSF1R, NGF, TSC2, LHCGR, ANGPT2, RAD51, GUSB, RPS6, CNN1, B3GAT1, MAP4, PPARG, UPF1, CCN1,
CDH2, CA2, CD209, GRP, TJP1, HNF1B, NUTM2A, AIFM1, DNM2, DSG3, HNRNPD, RBP1, CD69, ZW10, PTPA, FLCN, PTPN11, CTSL, COMT, GJB3, SKP2, ELAVL1, LMNA, RFC2, MMP8,
EIF4EBP1, SST, CDC6, CREBBP, ANXA1, NT5E, SMARCA4, PTGER3, KAT5, NCOR1, HP, ANKK1, ERCC5, ZHX2, HDAC2, KNL1, TLR1, FSCN1, TAF8, POLI, CDK7, POLE, L1CAM, PPP2R1A, ITGA3,
MNX1, MME, NPS, ELP1, PUF60, IFNB1, SOX2, HMGB3, IFNA2, MACROH2A1, TAF2, LATS1, IGF2R, PTAFR, MLANA, CD82, GPX1, SULT2A1, S100A6, H2AC8, H2AC4, ARF1, MRE11, PAK1, CCNT1,
LPAR3, PSG8, THY1, DNMT3A, EIF2AK2, PTPN3, AMFR, HSD11B1, PLOD2, VCAN, CD86, PXN, RECQL, CDK6, CENPF, GJA8, BNC1, PTH, ENOX2, TFAM, PKN1, KCNMA1, CSTA, IHH, ANXA4,
CALB2, HPSE, RTCA, ABCC1, PTGES3, ENO1, H2AZ2, H2AB1, H2AB2, BMI1, MX2, NCOA2, GPX5, STAT2, B2M, RLN2, LCK, UBE2K, ANGPT1, RAB11FIP1, FOXM1, GJA4, NDC80, PCBP2, TUBA1A,
CCND3, OCLN, KAT2B, CCN2, PLA2G4A, IRF9, GPX4, PHB2, CTBS, CLDN1, B4GALT6, PTPN12, CALR, FADD, HMGB2, IKBKB, RALA, HRH1, DSG1, ANK1, PAX2, MMP13, AGO2, CLEC2A, H2AC14,
H2AC7, H2AC12, CD59, H2AJ, TYR, PML, GZMB, OXT, PGRMC1, CTRL, NCOA3, MACROH2A2, HELB, SERPINB6, H2AC17, EIF2AK3, SELL, H2AC11, CUL1, SFPQ, CLDN7, TGM1, PLSCR3, STX2, SLC7A5,
ITGAV, BIRC2, NME1-NME2, S100P, CDC25A, NME2, FZD10, SDC2, POLRMT, SPTB, CRP, IL11RA, HOXA13, KLRC1, IL1R1, SMAD2, RPA2, AKR1B1, INSR, UBE2H, AQP5, MTERF1, RPP30, LAMP1, DSG2,
DAP, DSC3, ADRB2, ABCC3, MAP2, CRHR2, DEK, GSK3B, KIF11, CXCL10, SPC25, LMAN1, SERPINB2, JUP, UBE2S, JAG1, BST2, NGFR, NID1, IL15, IGFBP6, ZEB1, DIABLO, P4HB, FOXP3,
NPY, MIR21, MCM5, TFAP2A, WNT5A, HTRA1, CLSPN, PYGM, PIDD1, NCBP2, DNAJB1, GOLIM4, CRYGC, TAP1, PYGB, FGFR1, CBR1, PYGL, NCR1, RPP40, GP6, FXYD4, GJB1, RAD23B, NUP98,
RBP2, HSD11B2, SLBP, KRT34, PKM, CCNE1, CCNB2, CFAP20, DNASE1L3, ZNF143, DSC2, MTF1, MAPKAPK2, MAPK1, PARG, HOXA9, JAK2, FBXW7, GH1, EPS15, VCAM1, TPX2, SFN, C1QBP, ETV4,
SKP1, XRCC1, NUP214, GSTM1, LGALS7, BRD4, TSG101, JUND, RBBP4, HEXIM1, TCHH, GSN, HBB, POU2F1, CRHBP, CNR1, BCL2L11, USF1, FANCD2, SUMO2, TFB2M, LDLR, DAXX, CALB1, ITGA5,
CILK1, GJA5, PTPRD, CRYAB, BIRC3, NPR1, DCTN1, AQP8, OGG1, FSCN3, MSN, IL1RN, PTGIS, FSTL3, POLD1, GLI2, GFAP, TRPC6, TAF1L, MFGE8, CHMP4A, CD80, TLR5, NFKBIB, GUCY2C,
MEAF6, NUTM2B, MGAT5, FUT4, PTGER1, KRT12, PIP, NONO, E2F4, CALCRL, POLL, SERPINA4, FSCN2, JAK1, GATA3, ERCC2, RSAD2, MUC6, AVPR1A, TRIM27, CCL5, MYBL2, PTGIR, LGALS7B, IFNG,
CEBPB, ACE, ETS2, S100A4, TOPBP1, NDRG1, IGHV3-30, DROSHA, HSP90B1, MAP7, VPS11, RNASEH1, CDCA8, SLC46A1, ITGA4, RRM2, CCL20, SERPINC1, ATF6, EEF2, CPSF1, AHRR, APOA1, PLEK, ELANE,
POGLUT1, M6PR, USF2, BGN, EZHIP, ETV5, RFC4, VIP, TLR7, NUP107, CNTLN, EDN3, RPP14, S100A9, KLK1, TNFRSF1B, SMAD4, ADA, FLNA, CPSF3, LMNB1, CXCL1, OVGP1, RHOB, PPP1R1C,
CXADR, IFNAR2, IDH2, RPN1, LMNB2, LPO, CLDN3, RAN, ZC3H7B, GNLY, TRIM25, INCENP, HNRNPM, ANG, HNRNPK, SSB, GTF2F1, SUMO3, SPRR1B, JAG2, BAG1, PPP1R12A, OAS1, TERF1, SRSF5,
APAF1, CCL3, FAAH, F7, RPSA, FSHR, KLRK1, CASP10, DDIT3, CDKN1C, TXNRD1, FGF10, NES, IL4, GJB6, MAP3K20, TOMM20, SELE, PGK1, HDAC3, NECTIN1, THRA, ECT2, PPIG, SFRP1,
PCBP1, AHCTF1, RACK1, CANX, CMA1, DEFB4A, PCLAF, LOX, RARB, CDT1, CSNK2B, P2RX7, CASP2, PPIA, HNRNPF, CXCR4, H1-1, ABO, NUF2, HMGN2, IRS1, ATXN1, KPNA2, CASP7, TIA1,
STAR, PROM1, CCNA1, BBOX1, PPP1R14A, TENT4A, KLF4, CD38, PHF1, ITGB6, RPS6KB1, HCFC1, TPM1, RAE1, AKAP8, PI3, CD163, EPCAM, FOSL1, ROCK1, MAPT, RPP25, ACHE, STX1A, TGFBR1,
CT47A9, CBS, H1-5, ITGB8, U2AF2, EIF5A, UBA52, BDKRB2, RRM2B, S100A8, NOL7, FBLN1, SERBP1, TP73, MBTD1, MCM8, HSPE1, STX5, TFB1M, EMX2, ST8SIA2, ZNF79, WRN, MIR214, DLL1,
NPPA, PLIN3, CXCL14, WNT16, SNRPD1, RPL12, CYB5D2, CYP1A2, CBX3, SLC24A3, MIS12, NAPSA, VIM, CDC7, S100A2, MB, STN1, EZH2, RXRA, HPRT1, ADAMTS1, CTSC, PKLR, ATG5, SP3,
LBR, GJB5, TAF1, GORASP2, STMN1, EMP2, MUC16, SQSTM1, PKP1, TAB1, THEMIS2, RPS6KA1, NYNRIN, GABPB1, MGP, OGT, TACC3, TPM2, CD24, GTF3A, ADIPOR2, GHR, CEACAM6, MYCBP, NANOG,
PFKM, NEK2, CYP26A1, AP1M2, MUC2, PROKR1, MBD4, MYB, IFNA17, CCR2, DAPK1, HSF2, EPOR, RAB34, HPD, NGDN, ADIPOR1, MMP25, HMOX1, FGF4, ITIH1, CDC45, WNT11, MAGOH, LAMB3,
HNRNPU, CCNG1, PTCH2, CISH, PYM1, SMAD3, SCARB1, RAB1B, ERCC1, TLR9, DUT, HDAC8, BMP4, CPB1, MYH11, PPARD, KISS1R, POLH, GAL, GGT1, HPGDS, HLA-DMA, CYP2D6, XBP1, FCHO2,
AP2M1, MAP3K5, ESCO2, AGT, FOLH1, ST6GAL1, RAD17, SMN2, RDX, RFC5, LGMN, LRIG1, HMGN1, SNRPA, CD109, PLK2, PRMT1, FOSB, SRSF3, GADD45A, TGM2, TFPI2, CAPN6, TCF4, CYP2D7,
FZD6, GSTT4, MAGOHB, TRIP12, TRH, AURKA, GSTT1, CD63, KLF10, PRMT5, ZNF582, FAU, POU2F2, KIF4A, REV1, RCC1, EPO, SLC6A7, RPL29, SERPINB4, RPS26, ATF3, SAT1, ITGB7, CYP2B6,
ANPEP, KLKB1, DPP4, CNOT11, KLF5, FURIN, METTL1, TRIM21, USP49, F2RL1, UPK3A, FUT2, MAML2, BUB3, CD19, IFI27, RIGI, E2F1, POLR2G, HAS2, SET, UBE2C, PLSCR4, ORM1, LPAR1,
RFC3, MTRF1L, ATG2A, XRCC4, TXNL1, GRIP1, ATP11A, AASDHPPT, MECOM, FOXP2, SNORA29, TOMM34, EIF2S2, GMNN, VPS28, CHMP6, RAB5A, SPARC, ARNT, GLI3, POR, VPS4B, FASN, VDAC1, WNT2,
CLASP2, THBD, ITGA1, IRF3, GJD2, TFF3, SLC7A1, ASCL1, MICA, CIITA, TOP2A, SPHK1, PCCA, CD151, ERAL1, FZD1, SLC1A5, DNAJA1, RRM1, CDSN, INO80B, PFKFB3, DNAJC6, ITPKB, PER2,
HSPA5, DHX36, CBL, IL6ST, PNPT1, TLR8, RNGTT, S100A11, IL18, PRKD1, TOPORS, MIR145, CD40, CSN2, PTN, FGL2, NUP62, SRPK1, SERGEF, NDUFS4, LPAR2, NASP, TOMM7, LAMC2, ZFY,
MLH3, NR0B1, COL4A2, PSEN2, APOB, ESAM, CASP6, DLG1, TH, NFKB1, ALOX5, ACER2, MTA1, ORAI1, SSBP1, RO60, ERCC4, IFI35, TLR6, TEN1, HEATR6, ESRRG, USP1, PER1, TRPV1,
PRKACB, CENPS, GDF15, CCL4, SRD5A1, MAFF, AUNIP, RAD50, C19orf33, PLIN2, XRN1, TACR3, EWSR1, HMGB1, PLS3, SDC4, AKAP13, RARA, MAP9, RAG2, GLRX, DST, MTPAP, PHGDH, KRT86,
AMD1, CP, MAPK9, POU2F3, BTC, SLC7A2, SOCS3, CA3, NDUFA13, ID1, H3C13, H3C14, H3C15, SIRT1, CETN2, HAS3, NMBR, RUBCNL, ITGB2, CTTN, CENPV, NRM, SUPT5H, INSL3, CCNH,
MFN1, LGALS9, HABP4, MITF, ARHGEF1, HSPB1, AQP1, DLGAP5, RFX1, USP18, PPARA, KRT81, ITGAM, EPHA2, CTCF, TFE3, IL2RG, TLR10, LUM, GPI, IPO13, IKBKG, KDM1A, TRIM24, NOAZFP,
FBLN5, DCTN2, ASGR2, HNRNPA2B1, LETM1, TARBP1, CBX5, TRIM6, KHDRBS1, RAB21, ARF3, YBX1, SPOP, MMP16, FGF9, TICAM2, SGPP1, MRPL1, HSPA9, CLU, CXCL5, CHFR, LEF1, ADAR, RANBP2,
DCP2, PDGFRA, IGF2BP3, TRPV6, ZNF10, CXCR1, MYO5B, MRPS12, AP3M1, SEC16A, BMP2, TTR, COL6A1, PAIP2, TWIST1, FLT4, ITIH2, ASGR1, IL2RA, APOBEC3G, ZNF76, BANF1, CEACAM5, RAB6A, WDHD1,
E2F6, ZWINT, PTTG1, APEX1, KIT, ITGA9, SRP9P1, SRP9, ANLN, FOXJ1, NMB, SEPTIN9, CFL1, ATP4A, RBPJ, ZFYVE9, CORIN, RACGAP1, TDG, FGFR3, HBG2, CXCR2, BAK1, NUP133, IMMT,
LIF, HFE, ITGB5, IFT57, LYVE1, RECQL4, ICAM3, LIMK1, HBD, PCNT, NODAL, UBE2D1, RPL7, DEFA5, ENDOG, VASP, TIAL1, PSIP1, EHD1, POP4, UBE2D2, RPL5, PDGFRB, FXYD1, CLDN18,
SCAMP3, MCM10, GOLPH3, CCNA2, CDH13, HOXD9, MFN2, RAMP3, KLK6, SGPL1, KRT33B, CHAF1A, DDX23, CD83, RFC1, HBE1, RXFP2, CEACAM3, KLK10, ATP12A, TOP2B, CELA3A, TIMP4, CDA, ILF3,
ISCA1, IDH3A, CAMKK2, ARL3, CCL14, IFNAR1, ZEB2, GOT2, IFNA21, GPR135, RAP2B, FGA, CD2BP2, RUNX1, NUP88, TPR, XRCC3, SNRNP200, CAST, ITIH3, NPPC, SPC24, DYNLL1, SAR1A, NIBAN2,
PRDX1, STIM1, NEK6, NPTXR, NFAT5, SMARCA2, CKB, NTHL1, LYN, WDFY2, CCR3, GART, ATF7IP2, HTT, DMBT1, COG4, ATP2B1, SLC5A5, GJA3, SCX, SFRP2, ACOD1, PACS1, RTN3, BTG2,
SLC17A5, CAPRIN1, RAD9A, CENPH, MYO10, LDHA, SLC5A1, YWHAB, SLC2A12, MPIG6B, NHERF1, TRRAP, BCHE, TFF1, COL3A1, GLRX2, KRT6A, HECTD3, ELP3, CDH11, ABCC4, ERRFI1, TMEM192, COL18A1, TPT1,
FRAT1, MCRS1, FEN1, APOD, KCNK10, YWHAZ, CADM1, LY96, FZD2, ALPI, RAB43, CFH, SCARB2, PGRMC2, SLC7A8, LSM10, RAB11FIP3, TCEA1, ALDH1A3, CD5, GJC2, ARHGAP18, FGR, NEK7, UCN2,
NIN, UBE2G2, PIAS1, NOTCH4, B4GALT5, PIK3R1, CSK, CIZ1, OSCP1, GNA15, MARS1, HLTF, DEFB1, ATP2C1, REXO4, CLDN11, MIR17, CD36, SUSD2, AP5M1, ASCL2, VCP, GNA11, EREG, SPRR3,
CMTM1, NR1I2, PLCB3, AIRE, RBMS2, MMP12, GJC3, TSPYL2, OSBPL2, CXCR3, HYAL2, AKR1C2, IFT122, MCRIP2, LAMB2, RXRB, BRS3, RPL7P32, CCR1, EEF1G, DLK1, EPB41, NRP1, SRRM1, REPIN1,
FOXA2, SLC2A8, OR2T10, RUNX3, CTSE, CLCA2, NR3C2, GRB2, NDUFAB1, IFNGR1, DSE, ALOX15B, OLFM1, TMEM80, GRN, TNPO2, HK1, MBTPS1, PDLIM7, PRNP, MAPK13, NTS, TXN2, ENOX1, PROS1,
TRADD, MICU1, HDAC6, CAV2, LONP1, SAA1, IGFBP4, TMCC2, RAMP2, SPATA13, LRP2, IL17B, GSR, GEMIN8, E2F5, SP100, LYPD3, WARS1, IDH3G, PDE4D, MAP2K4, TACSTD2, CEP55, STX6, C4BPA,
GPX3, AKT2, PDIA3, PARK7, CDK8, TCN2, TPPP3, SRSF9, CPSF6, SYDE1, FANCI, TG, PCGF5, CCL7, PIBF1, PNP, SLC6A4, PEPD, GBP2, WASF2, EBF1, TTC5, NOD1, TAC4, HARS1,
DPT, KRT9, OLFM4, CYLD, PLA2G7, UGCG, POP5, KIF27, TYK2, ZNF614, LMAN2L, ASF1A, ACE2, NUP160, SAFB, PFN3, ABCB4, SRCAP, AXL, RAB41, HOXC10, PENK, CTNNA3, CST3, CARM1,
RANBP1, UGT1A9, SLC25A6, UHRF1, SPTA1, MIXL1, KISS1, CD81, AZU1, STRAP, ARHGDIA, GC, MAPK11, DBF4, KATNB1, TRIM5, CCNC, ARHGAP1, CCL17, AGO1, HEXIM2, DKK3, WNT2B, ADH1A, MSX1,
ACD, MYL6, DTL, BCOR, ASPH, HSP90AB1, PHB1, WASF1, GOLGA3, SCARA5, SUMO1, WNT10B, CKMT1B, STOX2, NOTCH2NLA, SGK1, IL10RA, ALDH1A1, NOG, RAB3D, LHX1, HES5, SLC35A2, NOTCH2, KRT2,
ALLC, EEF1A1, ATF2, SNX6, ACR, DDX6, MED7, TMEM62, MIR183, XPO5, DACH1, NFKB2, PAX1, RNH1, MIR203A, CKAP5, DBH, ANOS1, ECM1, NOD2, STAT5A, SPAG9, SH3BP5, INSL4, MCF2,
SLC1A4, NFYA, YBX3, LGR4, CA12, MSLN, KLF11, NMI, PANK4, DMD, MSMB, RAB22A, PSKH1, ECE1, TRPC4, NTSR1, CIB1, GABARAPL1, UBR5, IFITM1, FUT1, IDH3B, EBNA1BP2, RRAGD, TSPY4,
GSTM2, CUX1, CGB3, WDR59, GOLGA2, DTYMK, NOS1, CCNO, HAS1, CGB8, APOE, NIPBL, KIR3DL2, FCN2, LRRC38, GRIK4, ITGAE, DHX8, CCDC154, GTPBP10, GJB7, HMGN4, RGPD8, H2BC3, FIRRM,
CCDC124, YIPF3, AXIN1, PRPF19, GGT2P, TGFBI, TRPC3, NEK3, DPH3, PDGFB, GNL3L, PAX6, BCAS2, EFNA1, ATF4, P2RY2, LPA, LGR5, QARS, COL4A1, PLXNB1, LCN2, POLDIP3, SNX1, RNF183,
FASTKD1, BLCAP, PDE4A, CD276, MYOD1, PIGR, IFIT1, FZD5, KAT2A, CRYAA, S100A7, TBX1, UPF2, RND3, PIN4, TNFRSF10B, GPR162, ZSWIM4, USP15, CDC14A, CCL8, VPS4A, PLD2, SLC26A6, MARCHF5,
NOP53, KIF23, GATA4, SMARCA5, STOX1, PLAC1, COPS5, SH3GLB2, CDCP1, USP16, RAB11A, PDYN, ST14, ADARB1, RCAN1, ATP5PO, SAMD9, TADA3, DBR1, F2RL2, CELA1, ATG9B, IL15RA, ARHGEF2, AKR1C4,
HRH2, LARP7, ATP23, MORF4, TEP1, RIN3, SVIL, NUDT19, ING2, MDK, HGF, RYR3, BAD, FMOD, SERPINB3, SRSF12, SNX30, MEPCE, EIF3L, NOL10, UTP18, CYP27B1, FAM169A, CMTR1, PLCXD2,
MCUR1, OPTN, SOX4, DNER, APPL1, MTFP1, CHD6, RAMP1, H2BC21, HNMT, DHX9, ROCK1P1, CCND2, CST6, SMG6, ERH, MTX3, UGT1A1, APBA3, URM1, STX16, PECR, AGTR2, XRCC5, FASTK,
TBC1D16, MRPS28, STARD13, GEMIN4, LARP4, ERN1, TCF23, IFTAP, OXA1L, SMARCB1, SLCO4A1, CRABP1, DSC1, NNMT, WNK1, IL22RA1, TACR1, HHIP, NUMB, LVRN, MRC1, PPP1CA, HS3ST2, GGH, HLA-DRB4,
CD3D, C19orf48P, GATA6, RHCG, HLA-F, FANCB, HCG4P11, DLL4, MIR15B, AGRN, HBZ, MIER1, ACTG2, ELL, MDH2, SLC7A10, PRPF18, HEXD, PKP3, GSDMB, CTNNA1, ANXA3, PZP, RAB5C, SOX9,
PPT1, NR2F1, S100A1, CAMSAP3, CYP2E1, PTGDR2, LINC03124, MAP1LC3B, EQTN, SFTPB, STMN2, RAD51C, USP9X, MYL12A, UTP4, PSPC1, AURKC, CR1, CST4, CXCL9, MAF, PARVA, SCGB2A2, DAG1, ANXA8,
RET, KMT2A, TACR2, RHOU, CD1D, PPP1R15A, AHSG, RPL26L1, RPS19, ADCY9, CYTH1, EPHA1, HOXB7, E2F3, AGTR1, RAB11FIP2, EPX, TNFAIP3, ZMYM4, UBA3, CRK, MDH1, SDHAF2, FAXDC2, MTHFR,
ADRB3, MYH9, EEF1A1P6, HTRA4, CYGB, CAMP, RHEX, TOR4A, CDH5, RLIG1, FAM171A1, UTF1, MADCAM1, COG8, PPP2CA, DAP3, EPB41L3, TSPY3, TSPY10, LRP5, GATA2, ITGAL, GFER, APOLD1, MECP2,
COG3, LTA, GLO1, ZP3, EIF5, MYO5A, OGFR, DDX50, C3orf52, MSX2, ATP7A, GRSF1, STRA13, ADAM2, SERPINB10, EDNRB, CSTF2, SLC2A14, B3GALNT1, SCN10A, ATAD2, SLCO1B1, CRNN, KIF2C, FOXA1,
YWHAH, KPNB1, DNM1, CALR3, CASP8AP2, RPS6KA5, ZWILCH, HSPA1B, ICAM2, INHBA, MAD2L1, RHOQ, RASA4, AK6, NTPCR, TPI1, POU5F1, ACAP1, ACKR1, CLEC10A, EXOSC2, WNT3A, TRAIP, STC1, CLASP1,
CD22, TPPP, KRTAP11-1, RIPK1, CYP2A6, RERE, EXOSC4, SLC38A11, SEPTIN11, EPSTI1, CUTA, FAM174C, TBC1D15, MMP15, ZXDA, PCYT1B, SRP72, TMPRSS11B, SIK3, NUP93, PTK2, CHTF18, CNFN, RRAGC, GCG,
CKS2, DDX39A, ADAM17, CLIP1, TAF11, MAPKAPK5, GHRL, TAPBP, DENR, TRERF1, GHRH, CDKL3, CDC27, ASF1B, ARL5B, FBXW10, CD7, AFF4, SNAI2, TAGLN2, PDGFD, OR10T2, SENP3, TXNDC9, PPP1CB,
SULT2B1, F12, MEN1, MPG, CXCL2, F5, SLC29A2, PPP4C, ILK, ACVR2A, HMGCR, SPRY1, CHMP1A, TRIM37, NDUFA12, PPEF1, CASP5, ENY2, KCTD11, FBXO28, AATF, PTPN13, MRPL12, DDX47, ENDOU,
ALAS1, KCNN3, RNASET2, MBP, IQGAP1, NEIL1, IFIH1, KIF15, CDK5, HTRA2, EPB41L5, EHMT1, PLCG1, LGALS13, HLA-DQA1, CASK, IL1RAP, MT1A, GYPC, RMDN3, DAPK3, PDCD4, NR2F6, CFLAR, TBK1,
RUVBL2, NKRF, SLC2A3, MAEA, HTR1A, PBK, HSD3B2, SPAM1, CDIPT, HAND2, COQ4, RBSN, LPP, NUDT5, RRP36, RTCB, UGT2B17, SERTAD1, HEY1, KRT35, GOT1, MAP2K3, BMP1, PTMS, RIN1,
RND2, TSC1, CHMP4B, MYO3A, GIPC1, RASA1, DNASE2, BMPR1A, STAT5B, LARS1, TRAC, ZFC3H1, CERT1, NELFCD, DDX53, SPNS1, ATG9A, IMPDH2, ID2, THBS2, SLC18A3, IL24, RPTOR, UGT1A8, SMN1,
ARF5, ADH6, KCNE4, DUSP2, LIN54, TXNDC5, SERPINA1, GCM1, GNB1, ZNF35, CYTIP, IARS1, TRPC1, PDE5A, CUL4A, PRAP1, TRMT10C, TRAF3, CRYZ, RGS16, PHLDA1, IGFBP7, CITED2, LMAN2, ACO2,
FGF3, CENPA, JPT1, KLK7, KCNK4, HLA-DRB1, NUBP2, CTSG, MAPKAPK3, CTCFL, NEU2, COG7, UBE2E1, HERC5, GEMIN5, ERAP1, KRT75, MDC1, UBE2T, SBDS, ABCC2, PRB3, KRT37, SPATA12, OVOL2,
KIR2DL1, PRSS37, PARPBP, GAP43, CXCL11, MGAT4C, BIRC7, HINFP, VEGFB, STX8, EML3, TENT4B, COG6, RBM43, ZBTB35, BOD1, NEUROD1, ACKR5, CHKA, ASAP1, RAB8A, RILP, CCL11, HK2, CERS5,
CPM, CAPN7, KLK8, NCAPG2, CCDC69, POLR2A, PPP1CC, PIAS4, SLC29A1, MRGBP, CHSY1, SATB1, DNAJC11, PARN, HOXD10, HNRNPUL1, GDF10, MPDZ, LAMP2, ESF1, GNAT3, SRSF8, IWS1, E4F1, CTNND1,
MMP19, NR4A1, FBXL16, CRCP, IRF6, FXN, AKTIP, ARL6IP1, SETD1A, ABCE1, UMOD, NAPEPLD, MPO, SPSB1, RANGAP1, SH2D3A, MCM6, HOXC5, NOTCH3, HGFAC, PUM1, NOLC1, SSNA1, PRDX2, YME1L1,
PIK3CG, RHCE, LAIR2, RCN1, TNPO1, INPPL1, MC1R, TOX4, CAMKMT, GNG5, SPMIP9, TEX35, MYOG, OOSP2, RICTOR, PAPPA2, PLCXD1, GABARAP, MAP7D3, NQO1, FYN, CCL13, MT2A, PRC1, SLC22A16
